# Norfluoxetine

Organism: Homo sapiens
Source: DSigDB
Evidence: PubChem bioassay activity

Targets (1):
- HTR2B (5-hydroxytryptamine receptor 2B)
